GO term: amidase activity
Species: Mus musculus
Database: Gene Ontology annotations
Description: Catalysis of the reaction: a monocarboxylic acid amide + H2O = a monocarboxylate + NH4+.
Identifier: GO:0004040
Synonyms: acetamidase activity
Parent terms: is a hydrolase activity, acting on carbon-nitrogen (but not peptide) bonds, in linear amides
Child terms with annotated genes: asparaginase activity (2)
Aspect: molecular function
Evidence codes: IBA biological aspect of ancestor; IEA electronic annotation; ISO sequence orthology; ISS sequence or structural similarity

Genes annotated directly (2):
- Faah (fatty acid amide hydrolase): enables, IBA; ISO; IEA
- Acr (acrosin prepropeptide): enables, ISS

Further genes annotated to more specific terms (2):
- Aspg (asparaginase)
- Asrgl1 (asparaginase like 1)
